# abnormal cardiac neural crest cell migration

Organism: Mus musculus
Source: Mouse Genome Informatics, Mammalian Phenotype annotations of single-gene genotypes

any anomaly in the migratory path of cardiac neural crest cells (NCCs), a subpopulation of cranial NCCs which originate from the lower hindbrain between the otic placode and third somite and migrate to the circumpharyngeal ridge (an arc-shape ridge located dorsal to the forming caudal pharyngeal arches) and then into the 3rd, 4th and 6th pharyngeal arches and the cardiac outflow tract (OFT); cardiac NCCs undergo migration away from the neural tube by following a dorsolateral path under the ectoderm, leading them to the pharyngeal arches; after pausing, they resume migration under the pharyngeal endoderm and, along the aortic arch arteries, populate the cardiac OFT where they contribute the aorticopulmonary septum, and ultimately colonize the heart to form the ventricular septum and cardiac ganglia

Genes whose perturbation gives this phenotype (2):
- Efnb1 (ephrin B1): Efnb1<tm1.1Sor>/Efnb1<tm1.1Sor> PMID:15037550
- Jun (Jun proto-oncogene, AP-1 transcription factor subunit): Jun<tm1Wag>/Jun<tm1Wag> PMID:10352021

Identifier: MP:0012752
Parent terms: is a abnormal neural crest cell migration
